PMC5752532-oncotarget-08-109436-s004.xlsx-CIN Vs Normal-down-Pathways In Cancer
Homo sapiens, Enrichr library Rummagene signatures

Study: PMC5752532
Set type: gene sets mined from supplementary tables of open-access papers
Resource: https://rummagene.com/

Labelled down (13):
WNT6, TGFA, DVL1, BMP4, FGF4, AR, PDGFB, DVL1P1, PIK3R2, CCDC6, CCND1, SMO, FZD7
